intellectual developmental disorder, autosomal recessive 39
Homo sapiens, GenCC gene-disease validity submissions

Identifier: MONDO:0014238

Genes (1):
- TTI2 (TELO2 interacting protein 2): moderate (autosomal recessive, Ambry Genetics); strong (autosomal recessive, Labcorp Genetics (formerly Invitae)) PMID:17120046 PMID:21937992; supportive (autosomal recessive, Orphanet) PMID:23956177; strong (autosomal recessive, G2P) PMID:21937992; 1 more
